Organism: Caenorhabditis elegans
Source: Alliance of Genome Resources disease annotations
Evidence codes: IEA electronic annotation

Associated genes (46):
- cyp-14A2 (CYtochrome P450 family): implicated via orthology, IEA based on CYP2D6 (Hsa)
- cyp-14A3 (CYtochrome P450 family): implicated via orthology, IEA based on CYP2D6 (Hsa)
- cyp-14A5 (CYtochrome P450 family): implicated via orthology, IEA based on CYP2D6 (Hsa)
- cyp-23A1 (CYtochrome P450 family): implicated via orthology, IEA based on CYP2D6 (Hsa)
- cyp-33A1 (CYtochrome P450 family): implicated via orthology, IEA based on CYP2D6 (Hsa)
- cyp-33B1 (CYtochrome P450 family): implicated via orthology, IEA based on CYP2D6 (Hsa)
- cyp-33C1 (CYtochrome P450 family): implicated via orthology, IEA based on CYP2D6 (Hsa)
- cyp-33C11 (CYtochrome P450 family): implicated via orthology, IEA based on CYP2D6 (Hsa)
- cyp-33C2 (CYtochrome P450 family): implicated via orthology, IEA based on CYP2D6 (Hsa)
- cyp-33C3 (CYtochrome P450 family): implicated via orthology, IEA based on CYP2D6 (Hsa)
- cyp-33C4 (CYtochrome P450 family): implicated via orthology, IEA based on CYP2D6 (Hsa)
- cyp-33C5 (CYtochrome P450 family): implicated via orthology, IEA based on CYP2D6 (Hsa)
- cyp-33C6 (CYtochrome P450 family): implicated via orthology, IEA based on CYP2D6 (Hsa)
- cyp-33C7 (CYtochrome P450 family): implicated via orthology, IEA based on CYP2D6 (Hsa)
- cyp-33C8 (CYtochrome P450 family): implicated via orthology, IEA based on CYP2D6 (Hsa)
- cyp-33C9 (CYtochrome P450 family): implicated via orthology, IEA based on CYP2D6 (Hsa)
- cyp-33D1 (CYtochrome P450 family): implicated via orthology, IEA based on CYP2D6 (Hsa)
- cyp-33D3 (CYtochrome P450 family): implicated via orthology, IEA based on CYP2D6 (Hsa)
- cyp-33E1 (CYtochrome P450 family): implicated via orthology, IEA based on CYP2D6 (Hsa)
- cyp-33E2 (CYtochrome P450 family): implicated via orthology, IEA based on CYP2D6 (Hsa)
- cyp-34A1 (CYtochrome P450 family): implicated via orthology, IEA based on CYP2D6 (Hsa)
- cyp-34A10 (CYtochrome P450 family): implicated via orthology, IEA based on CYP2D6 (Hsa)
- cyp-34A2 (CYtochrome P450 family): implicated via orthology, IEA based on CYP2D6 (Hsa)
- cyp-34A5 (CYtochrome P450 family): implicated via orthology, IEA based on CYP2D6 (Hsa)
- cyp-34A6 (CYtochrome P450 family): implicated via orthology, IEA based on CYP2D6 (Hsa)
- cyp-34A7 (CYtochrome P450 family): implicated via orthology, IEA based on CYP2D6 (Hsa)
- cyp-34A8 (CYtochrome P450 family): implicated via orthology, IEA based on CYP2D6 (Hsa)
- cyp-34A9 (CYtochrome P450 family): implicated via orthology, IEA based on CYP2D6 (Hsa)
- cyp-35A1 (CYtochrome P450 family): implicated via orthology, IEA based on CYP2D6 (Hsa)
- cyp-35A2 (CYtochrome P450 family): implicated via orthology, IEA based on CYP2D6 (Hsa)
- cyp-35A3 (CYtochrome P450 family): implicated via orthology, IEA based on CYP2D6 (Hsa)
- cyp-35A4 (CYtochrome P450 family): implicated via orthology, IEA based on CYP2D6 (Hsa)
- cyp-35A5 (CYtochrome P450 family): implicated via orthology, IEA based on CYP2D6 (Hsa)
- cyp-35B1 (CYtochrome P450 family): implicated via orthology, IEA based on CYP2D6 (Hsa)
- cyp-35B2 (CYtochrome P450 family): implicated via orthology, IEA based on CYP2D6 (Hsa)
- cyp-35B3 (CYtochrome P450 family): implicated via orthology, IEA based on CYP2D6 (Hsa)
- cyp-35C1 (CYtochrome P450 family): implicated via orthology, IEA based on CYP2D6 (Hsa)
- cyp-35D1 (putative cytochrome P450 cyp-35D1): implicated via orthology, IEA based on CYP2D6 (Hsa)
- cyp-36A1 (putative cytochrome P450 CYP36A1): implicated via orthology, IEA based on CYP2D6 (Hsa)
- dach-1 (CYtochrome P450 family): implicated via orthology, IEA based on CYP2D6 (Hsa)
- daf-12 (Nuclear hormone receptor HR3;Nuclear hormone receptor family member daf-12): implicated via orthology, IEA based on VDR (Hsa)
- let-60 (Ras protein let-60): implicated via orthology, IEA based on HRAS (Hsa)
- nhr-48 (Nuclear hormone receptor family member nhr-48;Nuclear receptor domain-containing protein): implicated via orthology, IEA based on VDR (Hsa)
- pdi-3 (Protein disulfide-isomerase): implicated via orthology, IEA based on PDIA3 (Hsa), Pdia3 (Rno)
- sta-1 (Signal transducer and activator of transcription 1): implicated via orthology, IEA based on STAT4 (Hsa)
- zfh-2 (Zinc Finger and Homeobox;Zinc finger homeobox protein 4;Zinc finger protein): marker via orthology, IEA based on ZFHX3 (Hsa)

Disease: autoimmune hepatitis
An autoimmune disease of gastrointestinal tract that results in inflammation located in liver caused by the body's immune system attacking the liver cells.
Identifier: DOID:2048
Synonyms: autoimmune chronic active hepatitis; autoimmune chronic hepatitides; Autoimmune Chronic Hepatitis; autoimmune hepatitides; autoimmune hepatitis with centrilobular necrosis
Parent terms: is a autoimmune disease of gastrointestinal tract; is a Chronic Hepatitis
